GLIS1 (GLIS family zinc finger 1) (part 4 of 7)
Homo sapiens, UniBind robust binding sites

Method: ChIP-seq peaks with a well-placed motif match, within 1000 bases of a transcription start site; from most of the collection's experiments

Genes with a site, most supported first, continued:
LSM3, AC090952.2, MRPS25, EAF1, METTL6, MIR4270, HACL1, BTD, RFTN1, PLCL2, TBC1D5, LOC105376975, SATB1, ENSG00000228956, KCNH8, KAT2B, UBE2E2, ENSG00000223791, RPL15, NKIRAS1, NR1D2, THRB, ENSG00000228791, ENSG00000265028, ENSG00000272554,
TOP2B, MIR4442, NGLY1, OXSM, NEK10, AC099535.2, ENSG00000271943, EOMES, CMC1, AZI2, ZCWPW2, ENSG00000283563, RBMS3, TGFBR2, GADL1, STT3B, ENSG00000288926, OSBPL10, ZNF860, GPD1L, CMTM8, AC097639.1, CMTM7, CMTM6, DYNC1LI1,
CNOT10, GLB1, TMPPE, CRTAP, SUSD5, CLASP2, PDCD6IP, PDCD6IP-DT, DCLK3, MLH1, EPM2AIP1, LRRFIP2, ENSG00000290046, CTDSPL, ITGA9-AS1, ENSG00000290076, PLCD1, MYD88, OXSR1, XYLB, ACVR2B, ACVR2B-AS1, EXOG, WDR48, SCN11A,
GORASP1, TTC21A, CSRNP1, AC092053.2, SLC25A38, AC104850.2, AC092058.1, MYRIP, ZNF620, CTNNB1, TRAK1, SS18L2, SEC22C, ENSG00000289558, NKTR, ZBTB47, ENSG00000230084, HIGD1A, ENSG00000280571, GASK1A, POMGNT2, ANO10, ABHD5, AC006058.3, AC006058.1,
ENSG00000280435, TCAIM, AC104187.1, ZNF35, ZNF501, TMEM42, MIR564, CDCP1, LIMD1, SACM1L, ENSG00000230530, FYCO1, ENSG00000288717, LRRC2, CRIPTO, AC104304.3, TMIE, PTH1R, MYL3, CCDC12, NBEAL2, SETD2, ENSG00000227398, KIF9, KLHL18,
PTPN23, PTPN23-DT, ELP6, CSPG5, SMARCC1, DHX30, MAP4, RPS27P30, ZNF589, PLXNB1, ENSG00000164053, AC134772.1, TREX1, SHISA5, PFKFB4, UCN2, COL7A1, SLC26A6, ENSG00000228350, NCKIPSD, PRKAR2A, PRKAR2A-AS1, SLC25A20, ARIH2, ARIH2OS,
ENSG00000285416, WDR6, DALRD3, NDUFAF3, MIR425, MIR191, QRICH1, ENSG00000290315, USP19, RHOA, TCTA, ENSG00000290318, NICN1, ENSG00000283189, DAG1, BSN, BSN-DT, RNF123, MST1, GMPPB, IP6K1, INKA1, CAMKV, MON1A, RBM6,
RBM5, SEMA3F, SEMA3F-AS1, SLC38A3, GNAI2, MIR5787, LINC03143, SEMA3B, ENSG00000232352, MIR6872, HYAL3, NAA80, HYAL2, RASSF1, RASSF1-AS1, ENSG00000235058, HEMK1, CISH, MAPKAPK3, DOCK3, MIR4787, RBM15B, PARP3, RRP9, ENSG00000280422,
PCBP4, ABHD14B, ACY1, ENSG00000285685, DUSP7, POC1A, ALAS1, WDR82, GLYCTK, ENSG00000242797, PHF7, BAP1, SEMA3G, NEK4, STIMATE, STIMATE-MUSTN1, AC097015.1, CACNA1D, CHDH, IL17RB, ACTR8, CACNA2D3, ERC2, CCDC66, TASOR,
ARHGEF3, AC097358.2, IL17RD, HESX1, APPL1, DNAH12, ARF4, DENND6A, DENND6A-DT, FLNB, RPP14, HTD2, PDHB, KCTD6, AC116036.2, CFAP20DC, ENSG00000243295, FHIT, PTPRG, CADPS, THOC7, ATXN7, SCAANT1, PSMD6, PRICKLE2-AS3,
PRICKLE2, ADAMTS9, MAGI1, AC114401.1, SUCLG2, SUCLG2-DT, EOGT, ENSG00000244513, FRMD4B, MITF, FOXP1, AC112219.2, SHQ1, PPP4R2, PDZRN3, PDZRN3-AS1, ENSG00000278934, FAM86DP, LINC02018, ENSG00000272710, ENSG00000290410, ENSG00000241622, LINC00960, ROBO2, ROBO1,
GBE1, VGLL3, HTR1F, LOC105377198, CGGBP1, C3orf38, ARL13B, PROS1, ARL6, CRYBG3, ENSG00000282527, RIOX2, OR5H5P, CLDND1, CLDND1-AS1, ENSG00000285635, CPOX, ST3GAL6, ENSG00000239445, DCBLD2, AC091212.1, COL8A1, ENSG00000184220, TBC1D23, AC129803.1,
NIT2, TOMM70, LNP1, TMEM45A, TFG, ABI3BP, SENP7, PCNP, ZBTB11, ZBTB11-AS1, CEP97, NXPE3, NFKBIZ, ENSG00000242759, DUBR, LINC01990, BBX, CD47, IFT57, CIP2A, DZIP3, NECTIN3, ENSG00000242242, PLCXD2, PHLDB2,
C3orf52, SLC35A5, ATG3, LINC02042, LINC02044, SIDT1, USF3, GRAMD1C, ZDHHC23, AC128687.2, TIGIT, AC092468.1, LINC03051, IGSF11, B4GALT4, ARHGAP31, ARHGAP31-AS1, POGLUT1, TIMMDC1, ENSG00000272662, COX17, LRRC58, BTNL12P, FSTL1, RABL3,
GTF2E1, STXBP5L, AC072026.2, ILDR1, FAM162A, KPNA1, LOC107984000, PARP9, DTX3L, SLC49A4, SEMA5B, PDIA5, SEC22A, ADCY5, ENSG00000239523, MYLK, CCDC14, KALRN, ITGB5, HEG1, SNX4, OSBPL11, FAM86JP, LINC02614, AC092903.2,
SLC41A3, SLC41A3-AS1, ALDH1L1, ALDH1L1-AS2, KLF15, ZXDC, SF3A2P1, PLXNA1, ENSG00000243016, MIR6825, TPRA1, MCM2, ABTB1, MGLL, SEC61A1, EEFSEC, RUVBL1, GATA2, RPN1, RN7SL698P, ACAD9, ACAD9-DT, EFCC1, RAB43, CNBP,
LOC105374101, HMCES, AC137695.3, H1-10, ENSG00000270492, MBD4, IFT122, PLXND1, TMCC1, TMCC1-DT, ATP2C1, NUDT16, NUDT16-DT, CPNE4, UBA5, ACAD11, NPHP3, NPHP3-AS1, NPHP3-ACAD11, TMEM108, CDV3, RAB6B, SLCO2A1, RYK, AMOTL2,
KY, EPHB1, PPP2R3A, MSL2, STAG1, STAG1-DT, SLC35G2, LINC01210, DZIP1L, ARMC8, NME9, MRAS, CEP70, FAIM, COPB2, COPB2-DT, RBP1, NMNAT3, CLSTN2, SPSB4, PXYLP1, ZBTB38, RASA2, LRRC78P, RNF7,
ENSG00000285558, ATP1B3, TFDP2, ATR, PLS1, ENSG00000239641, TRPC1, PCOLCE2, PAQR9, PAQR9-AS1, CHST2, DIPK2A, PLSCR4, PLSCR1, GYG1, HLTF, HLTF-AS1, HPS3, SERP1, SELENOT, SIAH2, ENSG00000289005, MED12L, IGSF10, P2RY1,
AC117394.2, ENSG00000289885, ARHGEF26, MME, PLCH1-AS1, MISO1, SLC33A1, ENSG00000284952, LOC105374174, GMPS, TIPARP, LINC00886, ENSG00000240875, LEKR1, LINC02029, LINC00881, ENSG00000289409, RNA5SP146, AC092944.1, VEPH1, SHOX2, RSRC1, GFM1, LXN, IQCJ-SCHIP1,
IL12A, IL12A-AS1, C3orf80, TRIM59, TRIM59-IFT80, PPM1L, B3GALNT1, NMD3, SPTSSB, PDCD10, SERPINI1, GOLIM4, AC069243.1, ENSG00000206120, MYNN, LRRC34, LRRIQ4, SEC62, FHL1P1, GPR160, PHC3, PRKCI, SKIL, SLC7A14, EIF5A2,
AC061708.1, TNIK, LOC102724479, PLD1, FNDC3B, TNFSF10, ECT2, TBL1XR1, ZMAT3, ZNF639, GNB4, USP13, PEX5L, TTC14, TTC14-DT, FXR1, AC084211.1, ENSG00000241098, DCUN1D1, MCCC1, LAMP3, MCF2L2, SNHG33, KLHL24, YEATS2,
MAP6D1, PARL, RPSAP31, ENSG00000283765, EIF2B5, ENSG00000272721, AP2M1, ABCF3, VWA5B2, ALG3, EEF1AKMT4, EEF1AKMT4-ECE2, CAMK2N2, PSMD2, EIF4G1, FAM131A, POLR2H, EPHB3, MAGEF1, LOC107986163, C3orf70, EHHADH, MIR5588, MAP3K13, TRA2B,
ETV5, DGKG, ENSG00000226859, DNAJB11, TBCCD1, EIF4A2, AC112907.3, LINC02043, ST6GAL1, LPP, LPP-AS2, TPRG1, ENSG00000234076, P3H2, P3H2-AS1, CLDN1, FGF12, FGF12-AS2, PLAAT1, OPA1, EEF1A1P23, LINC02028, LOC102724877, AC080129.1, LINC02048,
ENSG00000214145, TMEM44, ENSG00000229334, AC046143.2, LOC124909475, XXYLT1, PPP1R2, AC069213.1, MIR570, SDHAP2, TNK2, MIR6829, SDHAP1, TFRC, UBXN7, RNF168, ENSG00000232065, NRROS, ENSG00000288990, PIGX, CEP19, PAK2, NCBP2, NCBP2AS2, PIGZ,
MELTF, DLG1, DLG1-AS1, AC128709.1, LRCH3, DRC9, LMLN, ENSG00000226435, ENSG00000291192, PIGG, ZNF721, TMEM271, NEUID, PCGF3, PCGF3-AS1, CPLX1, TMEM175, GAK, DGKQ, IDUA, FGFRL1, AC019103.1, ENSG00000273179, SPON2, CTBP1,
MAEA, UVSSA, SLBP, TACC3, TMEM129, FGFR3, NSD2, NELFA, NICOL1, ASPNAT, POLN, HAUS3, ENSG00000290263, MXD4, ZFYVE28, CFAP99, AL645924.1, RNF4, FAM193A, TNIP2, SH3BP2, ADD1, ENSG00000249673, NOP14, GRK4,
HTT, RGS12, DOK7, LRPAP1, TMEM128, ENSG00000289032, LYAR, ZBTB49, NSG1, STX18, STX18-AS1, MSX1, STK32B, EVC, CRMP1, JAKMIP1, C4orf50, JAKMIP1-DT, WFS1, ENSG00000286176, MAN2B2, MRFAP1L2, LINC02482, ENSG00000287331, KIAA0232,
TBC1D14, AC097382.3, TADA2B, CFAP184, GRPEL1, PSAPL1, AFAP1, LOC389199, ABLIM2, ENSG00000290015, ACOX3, TRMT44, GPR78, CPZ, ENSG00000258507, HMX1, UNC93B8, FAM86KP, LOC105369250, FAM86MP, AC105916.1, RAB28, NKX3-2, ENSG00000246095, CPEB2,
CPEB2-DT, CC2D2A, FBXL5, FGFBP1, QDPR, MED28, MED28-DT, NCAPG, DCAF16, LCORL, SLIT2, PACRGL, ADGRA3, PPARGC1A, DHX15, LGI2, PI4K2B, SEPSECS, ENSG00000281501, ANAPC4, RBPJ, LINC02506, ARAP2, ARAP2-AS1, RELL1,
PGM2, TBC1D1, AC098680.2, KLF3, ENSG00000231160, FAM114A1, MIR574, RFC1, LIAS, RPL9, RNU7-11P, SMIM14, SMIM14-DT, UBE2K, N4BP2, ENSG00000205794, AC095057.2, RBM47, APBB2, UCHL1, UCHL1-DT, LIMCH1, AC108050.1, LINC00682, SLC30A9,
LOC105374428, SHISA3, ATP8A1, KCTD8, GUF1, GNPDA2, COMMD8, LOC107986277, CORIN, NFXL1, NIPAL1, CNGA1, TEC, SLAIN2, SLC10A4, OCIAD2, DCUN1D4, SPATA18, SNORA26, DANCR, LOC107986281, MIR4449, AC104066.4, RASL11B, FIP1L1,
ENSG00000282278, CHIC2, ENSG00000287534, KIT, KDR, SRD5A3, ENSG00000288695, TMEM165, SRD5A3-AS1, CLOCK, ENSG00000272969, NMU, EXOC1L, CEP135, EXOC1-AS1, CRACD, AASDH, ENSG00000269921, HOPX, REST, IGFBP7, IGFBP7-AS1, AC111197.1, UBA6, UBA6-DT,
RUFY3, AC009570.1, GRSF1, MOB1B, MOB1B-AS1, DCK, SLC4A4, NPFFR2, ADAMTS3, ANKRD17, RASSF6, CXCL1, CXCL3, CXCL2, ENSG00000289241, MTHFD2L, AC093677.2, AREG, BTC, G3BP2, USO1, NAAA, NUP54, ENSG00000286074, SCARB2,
FAM47E, STBD1, ENSG00000289515, AC034139.1, SOWAHB, SEPTIN11, ENSG00000289586, CCNG2, CNOT6L, ENSG00000289379, FRAS1, ANTXR2, PRDM8, PRDM8-AS1, FGF5, CFAP299, RASGEF1B, ENSG00000284516, HNRNPD, ENSG00000272677, TMEM150C, SCD5, SEC31A, THAP9, THAP9-AS1,
LIN54, COPS4, HPSE, GPAT3, CDS1, WDFY3, WDFY3-AS2, ARHGAP24, MAPK10, C4orf36, AFF1, KLHL8, HSD17B11, NUDT9, PKD2, AC131944.1, ENSG00000289034, ABCG2, PPM1K, PPM1K-DT, HERC6, HERC5, HERC3, TIGD2, GPRIN3,
SNCA, ATOH1, SMARCAD1, SMARCAD1-DT, PDLIM5, UNC5C, ENSG00000271474, RAP1GDS1, ENSG00000214559, ENSG00000289532, METAP1, ADH5, LOC100507053, MTTP, TRMT10A, DNAJB14, H2AZ1, ENSG00000245322, DDIT4L, DDIT4L-AS1, PPP3CA, PPP3CA-DT, SLC39A8, ENSG00000248161, NFKB1,
AF213884.3, MANBA, UBE2D3, ENSG00000246560, SLC9B1, SLC9B2, ENSG00000248740, CXXC4-AS1, CXXC4, TET2, PPA2, GSTCD, INTS12, NPNT, TBCK, AIMP1, DKK2, PAPSS1, SGMS2, LEF1-AS1, COL25A1, COL25A1-DT, CASP6, PLA2G12A, GAR1,
GAR1-DT, ELOVL6, ENPEP, PITX2, ENSG00000251312, AP1AR, ENSG00000260526, TIFA, NEUROG2, AC106864.1, CAMK2D, ARSJ, UGT8, SNHG8, SNORA24, PRSS12, METTL14, METTL14-DT, SEC24D, SYNPO2, USP53, ENSG00000178636, GTF2IP12, ENSG00000291203, PDE5A,
MAD2L1, ENSG00000250938, PRDM5, ENSG00000250344, NDNF, TNIP3, QRFPR, ANXA5, CCNA2, BBS7, BBS7-DT, TRPC3-AS1, TRPC3, BBS12, ENSG00000224786, AFG2A, NUDT6, SPRY1, ANKRD50, AC097462.3, MFSD8, ABHD18, LARP1B, PGRMC2, AC078850.2,
JADE1, C4orf33, ENSG00000248958, NOCT, ELF2, ENSG00000288785, MGARP, NDUFC1, NAA15, RAB33B, RAB33B-AS1, ENSG00000145391, ENSG00000290022, CLGN, ELMOD2, TBC1D9, ENSG00000273472, NOAZFP, IL15, INPP4B, USP38, USP38-DT, GAB1, HHIP, HHIP-AS1,
ANAPC10, ABCE1, ENSG00000285713, OTUD4, ENSG00000151611, C4orf51, AC097372.1, EDNRA, TMEM184C, ENSG00000251298, PRMT9, ARHGAP10, NR3C2, DCLK2, LRBA, FHIP1A, FHIP1A-DT, GATB, ARFIP1, TIGD4, ENSG00000287642, TRIM2, ENSG00000288637, MND1, DCHS2,
LRAT, GUCY1A1, GUCY1B1, PDGFC, ENSG00000250622, GLRB, GRIA2, TMEM144, C4orf46, ETFDH, PPID, RAPGEF2, TMEM192, CPE, DDX60, PALLD, AC080188.1, CBR4, ENSG00000251445, SH3RF1, CLCN3, HPF1, AC084866.2, ENSG00000198948, AADAT,
HMGB2, ENSG00000288728, SAP30, SAP30-DT, HAND2, HAND2-AS1, HPGD, ENSG00000251584, GPM6A, SPATA4, VEGFC, NEIL3, AGA, DCTD, WWC2, WWC2-AS2, CDKN2AIP, STOX2, AC074194.1, LINC02363, CASP3, PRIMPOL, CENPU, ACSL1, SLC25A4,
SNX25, CCDC110, ENSG00000249679, PDLIM3, FAT1, FRG1, FRG1-DT, PLEKHG4B, SDHA, CCDC127, ENSG00000260774, ENSG00000286001, ENSG00000248925, PDCD6, PDCD6-AHRR, AHRR, EXOC3, ENSG00000221990, SLC9A3-OT1, ENSG00000225138, TPPP, ENSG00000289088, ZDHHC11B, LOC124906471, BRD9,
TRIP13, ENSG00000248949, AC116351.2, NKD2, SLC12A7, CLPTM1L, ENSG00000286388, ENSG00000279908, LPCAT1, ENSG00000271119, ENSG00000291055, ENSG00000188002, SDHAP3, ENSG00000288549, IRX4, ENSG00000249116, ADAMTS16, ADAMTS16-DT, MED10, ENSG00000287031, NSUN2, SRD5A1, LINC02236, MTRR, FASTKD3,
CCT5, ATPSCKMT, CMBL, MARCHF6, MARCHF6-DT, LINC02212, ANKRD33B, DAP, DAP-DT, DNAH5, OTULINL, ANKH, ENSG00000272057, MARCHF11, RETREG1, AC022113.1, MYO10, LOC646012, GUSBP1, C5orf22, DROSHA, PDZD2, GOLPH3, ENSG00000272086, NPR3,
AC034223.1, ADAMTS12, AMACR, ENSG00000289791, LOC124900957, ENSG00000290548, RAI14, AC025754.1, TTC23L, TTC23L-AS1, SPEF2, SKP2, LMBRD2, NADK2, WDR70, GDNF, ENSG00000248587, EGFLAM, EGFLAM-AS1, LIFR, LIFR-AS1, OSMR, ENSG00000249740, RICTOR, ENSG00000289196,
DAB2, ENSG00000289699, PTGER4, ENSG00000289540, PRKAA1, ENSG00000288911, RIMOC1, FBXO4, ANXA2R, ENSG00000177738, ZBTB35, NIM1K, TMEM267, AC114956.3, PAIP1, EMB, PARP8, ENSG00000289056, PELO, ITGA1, PELO-AS1, ITGA2, ITGA2-AS1, MOCS2, MOCS2-DT,
FST, ARL15, ENSG00000288957, ENSG00000249069, SNX18, CDC20B, MCIDAS, CCNO, CCNO-DT, PLPP1, IL6ST, IL6ST-DT, MAP3K1, MIER3, GPBP1, ENSG00000289152, ACTBL2, PLK2, RAB3C, PDE4D, PDE4D-AS1, ELOVL7, ZSWIM6, ENSG00000288936, KIF2A,
ENSG00000288643, IPO11, SHISAL2B, ADAMTS6, NLN, SGTB, ERBIN, ENSG00000269961, SREK1, AC025442.1, MAST4, ENSG00000229666, PIK3R1, AC010280.1, SLC30A5, CCNB1, AC010273.2, CENPH, ENSG00000280187, NDUFB9P1, AK6, RAD17, TAF9, MARVELD2, OCLN,
ENSG00000250387, MCCC2, MAP1B, ENSG00000285804, MRPS27, PTCD2, TNPO1, ENSG00000249085, FCHO2, ENSG00000272081, ENSG00000249743, LINC02230, FOXD1, ARHGEF28, HEXB, ENC1, ANKRD31, CERT1, POLK, ANKDD1B, IQGAP2, F2R, ENSG00000225407, F2RL1, ENSG00000289924,
ZBED3-AS1, PDE8B, AC108482.2, AP3B1, SCAMP1, SCAMP1-AS1, LHFPL2, ARSB, HOMER1, ZFYVE16, ENSG00000289317, FAM151B, FAM151B-DT, ANKRD34B, MSH3, DHFR, RASGRF2, ENSG00000251450, ZCCHC9, CKMT2-AS1, SSBP2, ATG10, EDIL3, EDIL3-DT, RASA1,
TMEM161B, TMEM161B-DT, MEF2C, MEF2C-AS1, POLR3G, MBLAC2, ADGRV1, AC123595.1, AC123595.2, LUCAT1, NR2F1, ENSG00000289274, MIR2277, ENSG00000287180, ARB2A, ARB2A-DT, SLF1, KIAA0825, MCTP1, ARSK, SKIC3, RFESD, RHOBTB3, GGCTP1, ELL2,
AC104123.1, PCSK1, CAST, ERAP1, ERAP2, AC009126.1, RGMB, FAM174A, FAM174A-DT, ST8SIA4, ENSG00000289912, PAM, MACIR, ENSG00000272523, ENSG00000289260, FER, PJA2, MAN2A1, ENSG00000271849, SLC25A46, TSLP, NREP, EPB41L4A, EPB41L4A-DT, APC,
REEP5, DCP2, MCC, TRIM36, TICAM2, ENSG00000249249, TMED7, TMED7-TICAM2, ATG12, AP3S1, COMMD10, ENSG00000271918, SEMA6A, SEMA6A-AS2, DTWD2, DMXL1, ENSG00000249494, TNFAIP8, HSD17B4, SNCAIP, ENSG00000272139, SNX2, SNX24, PPIC, ENSG00000249996,
PRDM6, PRDM6-AS1, LMNB1, LMNB1-DT, MEGF10, MEGF10-DT, SLC12A2, SLC12A2-DT, FBN2, SLC27A6, ISOC1, ADAMTS19, ENSG00000249421, HINT1, CDC42SE2, FNIP1, ENSG00000273217, ENSG00000279584, ACSL6-AS1, P4HA2, SLC22A4, SLC22A5, MIR3936HG, ENSG00000197536, ENSG00000283782,
IRF1, RAD50, KIF3A, CCNI2, SEPTIN8, SOWAHA, GDF9, UQCRQ, AFF4, AFF4-DT, ZCCHC10, ENSG00000287054, ENSG00000288758, C5orf15, VDAC1, AC008608.2, TCF7, SKP1, PPP2CA, MIR3661, ENSG00000270177, ENSG00000272772, CDKL3, UBE2B, ENSG00000273345,
ENSG00000279469, C5orf24, TXNDC15, PCBD2, ENSG00000279799, PITX1, AC008406.3, LINC02900, MACROH2A1, AC026691.1, NEUROG1, SLC25A48, TGFBI, SMAD5, SMIM32, HNRNPA0, PKD2L2, ENSG00000250159, FAM13B, ENSG00000246323, CDC23, GFRA3, CDC25C, ENSG00000120709, KDM3B,
REEP2, ENSG00000289267, HSPA9, CTNNA1, CTNNA1-AS1, SIL1, DNAJC18, UBE2D2, CXXC5, CXXC5-AS1, AC008667.1, AC008667.3, AC008667.4, NRG2, PURA, LOC124900193, CYSTM1, APBB3, SLC35A4, MIR6831, TMCO6, WDR55, PCDHAC2, AC010223.1, PCDHB14,
ENSG00000279983, DIAPH1, ENSG00000228737, RELL2, HDAC3, ARAP3, ENSG00000289478, PCDH1, NDFIP1, SPRY4, LINC01844, FGF1, ARHGAP26, NR3C1, KCTD16, PRELID2, SH3RF2, GRXCR2, LARS1, STK32A, ENSG00000250343, DPYSL3, SPINK9, ADRB2, ABLIM3,
AFAP1L1, GRPEL2, ENSG00000285736, PCYOX1L, ENSG00000253618, ENSG00000249669, ARHGEF37, PPARGC1B, CSF1R, TCOF1, ENSG00000254333, SYNPO, ENSG00000253852, SYNPO-AS2, SMIM3, TNIP1, ENSG00000289970, ANXA6, AC008641.1, CCDC69, LOC100652758, G3BP1, ATOX1, GALNT10, SAP30L,
SAP30L-AS1, HAND1, LARP1, CNOT8, GEMIN5, MRPL22, CYFIP2, ENSG00000253653, NIPAL4, ENSG00000285868, ADAM19, LSM11, CLINT1, EBF1, LINC02202, IL12B, ENSG00000249738, ADRA1B, PWWP2A, CCNJL, CCNG1, ENSG00000254186, WWC1, PANK3, SLIT3,
LINC01366, KCNIP1, TLX3, ENSG00000275038, NPM1, MIR3912, STK10, UBTD2, LINC01944, NEURL1B, LOC105377730, ENSG00000289170, ERGIC1, RPL26L1, RPL26L1-AS1, ATP6V0E1, BNIP1, ENSG00000253172, NKX2-5, RNU6-500P, CPEB4, AC011333.1, LINC01411, ENSG00000250256, ENSG00000251670,
MIR4634, CPLX2, OR1X1P, AC139493.2, KIAA1191, ARL10, CLTB, ENSG00000280139, RNF44, CDHR2, GPRIN1, SNCB, EIF4E1B, LINC01574, UNC5A, UIMC1, FGFR4, NSD1, RAB24, PRELID1, MXD3, GRK6, PRR7, DBN1, PDLIM7,
DDX41, FAM193B, B4GALT7, N4BP3, RMND5B, NHP2, ENSG00000289726, HNRNPAB, PHYKPL, ENSG00000253698, ZNF879, ZNF354C, RUFY1, HNRNPH1, CANX, HMGB3P22, MAML1, MIR1229, TBC1D9B, RNF130, MAPK9, MAPK9-DT, GFPT2, CNOT6, FLT4,
MGAT1, ENSG00000280161, TRIM7, AC008443.4, TRIM41, MIR4638, RACK1, SNORD95, ENSG00000233937, TRIM52, ENSG00000248275, DUSP22, ENSG00000287265, AL512308.1, EXOC2, ENSG00000271727, FOXQ1, GMDS, GMDS-DT, WRNIP1, MYLK4, MIR4645, ENSG00000230438, LINC01011, NQO2,
NQO2-AS1, RIPK1, ENSG00000272277, TUBB2A, TUBB2B, ENSG00000288840, SLC22A23, ENSG00000270504, PXDC1, AL138831.2, ENSG00000288904, ECI2, ECI2-DT, AL136309.4, PPP1R3G, NRN1, AL031123.2, LOC105374901, RREB1, RIOK1, CAGE1, DSP-AS1, SNRNP48, TXNDC5, BLOC1S5,
BLOC1S5-TXNDC5, TFAP2A-AS2, MIR5689HG, TFAP2A, GCNT2, TMEM14B, TMEM14B-DT, ENSG00000272162, SYCP2L, SMIM13, HIVEP1, EDN1, ENSG00000145979, ENSG00000289257, GFOD1, SIRT5, NOL7, ENSG00000261071, RANBP9, RNF182, ENSG00000285639, AL353152.2, ENSG00000234261, JARID2, ENSG00000271888,
JARID2-AS1, DTNBP1, MYLIP, ATXN1, ENSG00000229931, ENSG00000289863, CAP2, NUP153, ENSG00000272269, KIF13A, TPMT, KDM1B, ENSG00000289097, LNC-LBCS, MBOAT1, ENSG00000227803, E2F3, LOC105374971, ALDH5A1, KIAA0319, GMNN, CARMIL1, LINC02980, H4C2, H1-2,
H1-4, ENSG00000291338, H3C4, H3C7, ABT1, LINC00240, ENSG00000287966, ZNF184, AL021918.5, AL358933.1, ZSCAN16-AS1, ZKSCAN8, PGBD1, ZSCAN31, ZKSCAN3, ZSCAN12, GABBR1, HLA-F, ENSG00000225864, AL645939.4, AL645939.5, TRIM26, TRIM39, HCG18, ENSG00000270604,
RPP21, ENSG00000288805, GNL1, C6orf136, PPP1R18, TUBB, IER3, DDR1, VARS2, PSORS1C1, TCF19, CCHCR1, HCG27, AL662844.4, HLA-C, ENSG00000288813, ENSG00000288587, MICB, MICB-DT, NFKBIL1, ATP6V1G2, ATP6V1G2-DDX39B, PRRC2A, ENSG00000289375, APOM,
BAG6, GPANK1, ENSG00000204422, ENSG00000255552, DDAH2, VWA7, LSM2, HSPA1B, ENSG00000289829, NEU1, SLC44A4, EHMT2-AS1, C2, WHR1, DXO, TNXB, ENSG00000286974, FKBPL, PPT2, PBX2, GPSM3, HLA-DQA1, TAP2, ENSG00000250264, TAP1,
PSMB9, LINC03219, ENSG00000289559, BRD2, AL645941.1, HLA-DPA1, RNY4P10, HSD17B8, MIR219A1, RING1, ENSG00000288751, ENSG00000289975, RGL2, ENSG00000289100, TAPBP, KIFC1, PHF1, CUTA, BAK1, ITPR3, LEMD2, GRM4, HMGA1, PACSIN1, ILRUN,
ILRUN-AS1, BLTP3A, ANKS1A, ZNF76, TEAD3, FKBP5, CLPSL2, SRPK1, MAPK13, STK38, CPNE5, PPIL1, MTCH1, PIM1, CMTR1, CCDC167, MDGA1, ZFAND3, ZFAND3-DT, KCNK5, MOCS1, TUBBP9, NFYA, FOXP4, FOXP4-AS1,
TFEB, ENSG00000124593, FRS3, PRICKLE4, USP49, BYSL, MED20, ENSG00000288721, CCND3, C6orf132, UBR2, ATP6V0CP3, TBCC, BICRAL, PEX39, CNPY3, ENSG00000287825, PEX6, PPP2R5D, PPP2R5D-DT, CUL7, MRPL2, KLC4, PTK7, CRIP3,
ZNF318, ENSG00000287055, MAD2L1BP, GTPBP2, VEGFA, LOC124901321, SCIRT, ENSG00000231881, TMEM63B, MRPL14, SLC29A1, HSP90AB1, SLC35B2, NFKBIE, TMEM151B, DRC5, CDC5L, SUPT3H, RUNX2, ENSG00000271857, CLIC5, ENPP4, AL035701.1, ENPP5, PLA2G7,
TNFRSF21, CD2AP, ENSG00000270761, MCM3, TRAM2, TRAM2-AS1, ENSG00000216775, LOC730101, FBXO9, LOC128031835, ELOVL5, GCLC, SACK1B, DST, ENSG00000231441, BEND6, BAG2, ENSG00000226803, RAB23, PHF3, ENSG00000230910, ADGRB3, SDHAF4, B3GAT2, OGFRL1,
RIMS1, KCNQ5, ENSG00000285844, EEF1A1, ENSG00000229862, COL12A1, SENP6, MYO6, IRAK1BP1, PHIP, HMGN3, LCA5, AL391840.3, ELOVL4, LOC124901351, TTK, TENT5A, TPBG, ENSG00000286875, UBE3D, DOP1A, ME1, SNAP91, CYB5R4, MRAP2,
SYNCRIP, ENSG00000271793, SNHG5, CGA, SLC35A1, AKIRIN2, CNR1, PNRC1, RRAGD, ANKRD6, LYRM2, MDN1, EPHA7, ENSG00000287683, UFL1, ENSG00000233797, KLHL32, POU3F2, FBXL4, COQ3, CCNC, SIM1, GRIK2, POPDC1, POPDC1-AS1,
ATG5, CRYBG1, CD24, BEND3, PDSS2, SOBP, SEC63, ENSG00000272476, OSTM1, SNX3, ENSG00000286562, FOXO3, ARMC2, SESN1, CEP57L1, CD164, AL359711.2, SMPD2, PPIL6, MICAL1, ZBTB24, ZBTB24-DT, GPR6, WASF1, CDC40,
CDK19, RPF2, SLC16A10, SLC60A2, SLC60A2-DT, REV3L, TRAF3IP2-AS1, FYN, FYN-DT, Z99289.2, ENSG00000289198, HDAC2, ENSG00000228624, HS3ST5, NT5DC1, LOC124901385, DSE, RWDD1, ENSG00000289304, DCBLD1, GOPC, NUS1, ENSG00000289372, SLC35F1, CEP85L,
ASF1A, FAM184A, MAN1A1, AL078600.1, TBC1D32, GJA1, HSF2, PKIB, SMPDL3A, CLVS2, AL591428.1, RNF217, RNF217-AS1, HEY2, HEY2-AS1, NCOA7, SAMD3, TMEM200A, EPB41L2, ENPP1, CCN2, LINC01013, ENSG00000280155, MOXD1, STX7,
SLC18B1, EYA4, TBPL1, LOC128092253, SGK1, AHI1, AHI1-DT, PDE7B-AS1, MAP7, MAP3K5, SLC35D3, IFNGR1, TNFAIP3, ARFGEF3, HEBP2, ENSG00000215878, CCDC28A, CCDC28A-AS1, REPS1, ABRACL, HECA, CITED2, ENSG00000234147, ADGRG6, HIVEP2,
ENSG00000232618, AIG1, ENSG00000229017, FUCA2, PHACTR2, LTV1, PLAGL1, STX11, UTRN, FBXO30, EPM2A-DT, RAB32, STXBP5-AS1, STXBP5, UST, ENSG00000236591, TAB2, GINM1, PCMT1, LRP11, RAET1E-AS1, RAET1G, ULBP2, ULBP1, PPP1R14C,
PLEKHG1, AL450344.3, MTHFD1L, AKAP12, ZBTB2, DCPH1, RMND1, ESR1, SYNE1, FBXO5, RGS17, SCAF8, TIAM2, TFB1M, AL031773.1, SNORD28B, ARID1B, LOC115308161, ZDHHC14, SNX9, SYNJ2, SERAC1, TMEM181, DYNLT1, AL627422.2,
LINC02901, RSPH3, TAGAP-AS1, FNDC1, FNDC1-AS1, SOD2, WTAP, IGF2R, SLC22A3, LOC102724087, MAP3K4, MAP3K4-AS1, AGPAT4, PACRG, PRKN, QKI, ENSG00000270419, ENSG00000112541, LINC00602, MPC1, ENSG00000261420, RPS6KA2, RNASET2, CEP43, Z94721.1,
MIR3939, ENSG00000272980, Z94721.3, AFDN, LINC01558, FRMD1, SMOC2, BX322234.2, AL009176.1, WDR27, C6orf120, ENSG00000285733, PHF10, AL354892.1, AL354892.3, FAM120B, PDCD2, LINC03014, LINC03015, LOC105375118, PDGFA-DT, PRKAR1B-AS2, SUN1, GET4, ADAP1,
GPR146, GPER1, ZFAND2A, ZFAND2A-DT, MICALL2, ENSG00000225981, TMEM184A, ENSG00000205971, ELFN1-AS1, MAD1L1, EIF3B, CHST12, LFNG, MIR4648, BRAT1, IQCE, TTYH3, AMZ1, SDK1, AC072054.1, AP5Z1, RADIL, RNF216P1, RBAK, RBAK-RBAKDN,
ACTB, AC006483.2, RNF216, ENSG00000235944, ENSG00000291099, CCZ1, EIF2AK1, AC004895.1, USP42, CYTH3, KDELR2, DAGLB, GRID2IP, ZDHHC4, ZNF853, ZNF316, ENSG00000290835, C1GALT1, MIOS, ENSG00000272894, RPA3, UMAD1, ENSG00000283549, GLCCI1, ENSG00000233108,
ICA1, ENSG00000229970, ENSG00000244239, NXPH1, PHF14, TMEM106B, ETV1, CRPPA, ANKMY2, TSPAN13, HDAC9, MIR1302-6, TWIST1, AC003986.3, ITGB8, ITGB8-AS1, SP8, ENSG00000285592, SP4, ENSG00000290069, DNAH11, CDCA7L, RAPGEF5, IL6, IL6-AS1,
SNHG26, HYCC1, NUP42, ENSG00000289109, TRA2A, CCDC126, FAM221A, AC006026.3, GSDME, ENSG00000234999, OSBPL3, CYCS, NFE2L3, CBX3, HNRNPA2B1, SNX10, SNX10-AS1, LINC02981, HOXA1, HOTAIRM1, ENSG00000276528, HOXA3, HOXA4, HOXA7, HOXA11,
HOXA11-AS, ENSG00000273961, ENSG00000276496, ENSG00000278334, TAX1BP1, TAX1BP1-AS1, ENSG00000234336, JAZF1, CREB5, CPVL, PRR15, ENSG00000223813, ENSG00000225264, DPY19L2P3, SCRN1, FKBP14, ZNRF2, CRHR2, MINDY4, AQP1, ADCYAP1R1, AVL9, LSM5, ENSG00000237004, KBTBD2,
FKBP9, BBS9, ENSG00000228015, BMPER, DPY19L2P1, TBX20, ENSG00000289335, EEPD1, MATCAP2, ANLN, AC007349.3, ELMO1, SFRP4, EPDR1, VPS41, RALA, AC004837.4, ENSG00000188185, LOC100422519, ENSG00000233225, CDK13, ENSG00000259826, MPLKIP, SUGCT, GLI3,
ENSG00000290065, C7orf25, HECW1, AC005537.1, STK17A, MRPS24, UBE2D4, POLR2J4, ENSG00000273432, ENSG00000290872, DBNL, ENSG00000288746, POLM, AEBP1, POLD2, YKT6, CAMK2B, TMED4, AC004938.2, OGDH, H2AZ2, PURB, MYO1G, NACAD, SEPTIN7P2,
ENSG00000291208, AC004870.4, LINC03211, TNS3, HUS1, C7orf57, UPP1, FIGNL1, ENSG00000290114, DDC, GRB10, ENSG00000218586, EGFR, ENSG00000280890, LANCL2, VOPP1, ENSG00000223475, NIPSNAP2, CCT6A, PSPH, SUMF2, PHKG1, LOC650226, ZNF736, AC073210.3,
ENSG00000289108, ENSG00000282381, ZNF92, ENSG00000226767, CCT6P1, LINC03006, CCT6A2P, ENSG00000272693, GUSB, ASL, CRCP, ENSG00000290090, TPST1, KCTD7, ENSG00000284461, LOC100996437, ENSG00000289015, GTF2IRD1P1, SBDS, TYW1, ENSG00000291153, PMS2P4, AUTS2, SBDSP1, TYW1B,
GTF2IP4, SPDYE10, FZD9, BAZ1B, BCL7B, TBL2, VPS37D, BUD23, DNAJC30, ABHD11, CLDN3, CLDN4, METTL27, ELN, ELN-AS1, LIMK1, RFC2, CLIP2, ENSG00000287815, GTF2IRD1, AC211433.2, CASTOR2, GTF2IRD2B, ENSG00000242073, POM121C,
PMS2P3, HIP1, RHBDD2, POR, MIR4651, STYXL1, MDH2, SRRM3, HSPB1, ENSG00000289059, YWHAG, UPK3B, CCDC146, ENSG00000214439, ENSG00000291121, GSAP, ENSG00000273341, PTPN12, RSBN1L, APTR, PHTF2, TMEM60, MAGI2, MAGI2-AS3, GNAI1,
CACNA2D1, PCLO, SEMA3E, GRM3, ELAPOR2, DMTF1, DMTF1-AS1, TMEM243, RUNDC3B, DBF4, SLC25A40, ADAM22, SRI, AC003991.1, DPY19L2P4, STEAP1, STEAP2, STEAP2-AS1, CFAP69, ENSG00000289836, CLDN12, ENSG00000273299, AC002456.1, CDK14, FZD1,
MTERF1, LOC112267986, CYP51A1, CYP51A1-AS1, LRRD1, ANKIB1, KRIT1, ENSG00000285953, ENSG00000289027, VPS50, CALCR, TFPI2, ENSG00000234695, GNG11, CASD1, PON2, SLC25A13, SEM1, HMGB3P21, ASNS, CCZ1P1, ENSG00000284707, BHLHA15, TECPR1, BRI3,
BAIAP2L1, NPTX2, ENSG00000288889, TMEM130, TRRAP, ARPC1A, ENSG00000284292, LOC105375421, ARPC1B, PTCD1, CPSF4, ATP5MF, ATP5MF-PTCD1, ZNF789, ZNF655, ENSG00000272647, CYP3A5, TRIM4, AZGP1P1, ZKSCAN1, ZNF3, MCM7, AP4M1, MBLAC1, AC073842.2,
AC073842.1, TRAPPC14, STAG3, GPC2, CASTOR3P, PMS2P1, ENSG00000272752, ENSG00000290682, MEPCE, NYAP1, AC092849.3, AGFG2, PCOLCE, PCOLCE-AS1, MOSPD3, ACTL6B, GNB2, GIGYF1, POP7, ZAN, TRIP6, MIR6875, SRRT, UFSP1, ACHE,
MUC12-AS1, MUC17, TRIM56, AP1S1, MIR4653, VGF, PLOD3, ZNHIT1, FIS1, AZGP1P2, ENSG00000232445, MYL10, CUX1, SH2B2, PRKRIP1, ORAI2, AC073517.1, ALKBH4, LRWD1, MIR5090, FAM185A, AC105052.5, FBXL13, ARMC10, NAPEPLD,
DPY19L2P2, RELN, LHFPL3, ENSG00000228393, KMT2E, ENSG00000239569, SRPK2, PUS7, RINT1, ATXN7L1, CDHR3, SYPL1, NAMPT, NAMPT-AS1, CCDC71L, PRKAR2B, HBP1, BCAP29, AC004839.2, SLC26A4, ENSG00000233705, CBLL1, CBLL1-AS1, DLD, LAMB1,
DNAJB9, THAP5, ENSG00000226965, IMMP2L, DOCK4, ZNF277, IFRD1, TMEM168, SAMTOR, GPR85, FOXP2, MIR3666, MDFIC, ENSG00000279086, CAV2, CAV2-DT, CAV1, MET, ST7-OT4, ST7-AS1, ENSG00000273571, ENSG00000273596, ENSG00000288635, ENSG00000004866, MIR6132,
CTTNBP2, KCND2, CPED1, FAM3C, AASS, ENSG00000234418, FEZF1-AS1, WASL, WASL-DT, AC006148.1, GPR37, POT1, ENSG00000224897, GRM8, ZNF800, ARF5, PAX4, SND1, ENSG00000240790, MIR129-1, RBM28, RNU7-27P, IMPDH1, HILPDA, HILPDA-AS1,
ENSG00000273184, ENSG00000242588, ENSG00000273270, CCDC136, KCP, IRF5, TNPO3, TPI1P2, TSPAN33, SMO, AHCYL2, STRIP2, NRF1, AC078846.1, LOC105375501, ENSG00000290319, KLHDC10, CPA5, COPG2, AC234644.2, LINC-PINT, MKLN1, PODXL, LOC101928782, PLXNA4
